FGFR3c ligand binding and activation
Homo sapiens, Harmonizome dataset Reactome Pathways 2024

Link: https://reactome.org/PathwayBrowser/#/R-HSA-190372
Set type: pathway
Association: protein-pathway associations from curated pathways
Measurement: association by literature curation

Genes (13):
- GALNT3 (polypeptide N-acetylgalactosaminyltransferase 3)
- FGF5 (fibroblast growth factor 5)
- FGF20 (fibroblast growth factor 20)
- FGFR3 (fibroblast growth factor receptor 3)
- FGF9 (fibroblast growth factor 9)
- FGF16 (fibroblast growth factor 16)
- FGF2 (fibroblast growth factor 2)
- FGF18 (fibroblast growth factor 18)
- FGF23 (fibroblast growth factor 23)
- FGF17 (fibroblast growth factor 17)
- FGF1 (fibroblast growth factor 1)
- FGF8 (fibroblast growth factor 8)
- FGF4 (fibroblast growth factor 4)
